GOBP_CHONDROITIN_SULFATE_PROTEOGLYCAN_CATABOLIC_PROCESS
Homo sapiens, MSigDB 2026.2.Hs, GO biological process

chondroitin sulfate proteoglycan catabolic process

Exact source: GO:0030207

Members (6):
ARSB, GALNS, GUSB, HEXB, HYAL1, HYAL4
